GO term: response to cadmium ion
Species: Gallus gallus
Database: Gene Ontology annotations
Description: Any process that results in a change in state or activity of a cell or an organism (in terms of movement, secretion, enzyme production, gene expression, etc.) as a result of a cadmium (Cd) ion stimulus.
Identifier: GO:0046686
Synonyms: response to cadmium
Parent terms: is a response to metal ion
Child terms with annotated genes: cellular response to cadmium ion (8); stress response to cadmium ion (3)
Aspect: biological process
Evidence codes: IEA electronic annotation

Genes annotated directly (2):
- HAAO (3-hydroxyanthranilate 3,4-dioxygenase): involved in, IEA
- SLC34A1 (solute carrier family 34 member 1): involved in, IEA

Further genes annotated to more specific terms (8):
- A0A8V0XAB0
- ABCB6 (ATP binding cassette subfamily B member 6)
- HSF1 (heat shock transcription factor 1)
- MT3 (metallothionein 3)
- MT4 (metallothionein 4)
- SLC11A1 (solute carrier family 11 member 1)
- SLC39A8 (solute carrier family 39 member 8)
- SUMO1 (small ubiquitin-like modifier 1)
